# microcephaly 6 with or without short stature

Organism: Homo sapiens
Source: GenCC gene-disease validity submissions

Genes (1):
- CPAP (centrosome assembly and centriole elongation protein): definitive (autosomal recessive, ClinGen) PMID:15793586 PMID:16900296

Identifier: MONDO:0700054
